Set: Meniere Disease
Species: Homo sapiens
Database: Enrichr library DisGeNET
Set type: genes associated with a disease
Resource: https://www.disgenet.org

Genes (32):
ACTB, ADD1, APOH, AQP1, AQP2, AQP4, AQP5, AQP6, AVP, CAV1, CFH, COCH, DTNA, ESR1, GC, GPX1, HLA-DRB1, MTNR1B, MTR, MTRR, NFKB1, NOS1, NOS2, NOS3, PNPLA2,
PON1, PON2, POTEF, SERPINF1, SLC12A2, SOD2, TIMCC
